Organism: Arabidopsis thaliana
Source: Gene Ontology annotations
Aspect: biological process
Evidence codes: IBA biological aspect of ancestor; IMP mutant phenotype

Genes annotated directly (2):
- AT1G16860 (Ubiquitin-specific protease family C19-related protein): involved in, IMP PMID:30245104; IBA
- AT1G78880 (Ubiquitin-specific protease family C19-related protein): involved in, IMP PMID:30245104; IBA

GO term: negative regulation of endosome to plasma membrane protein transport
Any process that stops, prevents or reduces the frequency, rate or extent of endosome to plasma membrane protein transport.
Identifier: GO:1905750
Synonyms: down regulation of endosome to plasma membrane protein transport; down-regulation of endosome to plasma membrane protein transport; downregulation of endosome to plasma membrane protein transport
Parent terms: is a negative regulation of intracellular protein transport; is a negative regulation of protein localization to plasma membrane; is a regulation of endosome to plasma membrane protein transport; is a negative regulation of endocytic recycling
Regulates: negatively regulates endosome to plasma membrane protein transport
